Organism: Homo sapiens
Source: Harmonizome dataset GeneRIF Biological Term Annotations
Set type: biological term
Association: gene-biological term associations from literature-supported statements describing functions of genes
Measurement: association by literature curation

Genes (707):
APOB, HLA-G, HCCS, FKBP4, ALDH2, DAZ1, MAK, NOTCH2, STEAP4, FOXP3, HAVCR1, CD24, ATP7A, PRL, FGF4, SPARC, GJA4, APOA1, CSTF2T, BRCA2, HIF1A, MSH5, LIG4, SPINK5, KISS1R,
EXOC6B, CHRNA3, NPPB, PTEN, NDUFA1, IDH1, IGF2BP2, APOE, F8, ZNF630, NOTCH4, HP, PRC1, PTGS2, INS, PIWIL1, PPARGC1A, PSAP, CYP2A6, ETV6, VDAC2, S1PR2, IL6R, SPATA9, HTR2A,
C3, MIR27A, CCR2, SPAG11B, RETN, FHL5, ADH1C, PON2, ADIPOR1, PITX2, SELE, BMP7, TNFRSF13B, ZIC3, ADA, ATP2B2, DRD3, CYP19A1, ATXN7, MBD1, PTGDS, ROS1, CATSPER1, MLC1, SERPINE2,
IL10, IGSF1, APOA2, G6PD, IL6ST, NTSR1, GCH1, STAT3, HSD17B2, UBA1, ADD1, SMC1A, CYP4V2, NAT2, F2, PIK3CA, CRHR1, BAX, MIF, ERBB2, PYGO2, NDRG2, STIP1, INHBB, RORA,
IGF1, MFN2, SLC25A1, GNAS, DROSHA, F3, GCK, SHBG, CCL5, CLCN7, SPANXB1, DNAH5, CILP, MBD2, FASLG, TAF7L, CCNB3, FOXO1, TNF, NR0B2, BGLAP, SPAG16, PADI4, ETV5, CHRM3,
SLC22A4, HFE, MTRR, EPPIN, SULT1A1, SCN5A, DMRT1, ACAT1, CD14, VDR, HSPB1, KCNMB1, IL18, AS3MT, MLH3, SOD2, LDOC1, ARX, OPRM1, PON3, DCXR, ADRB3, CXCL9, TTF1, TSSK2,
KDM5C, AMACR, UBE2B, CYP2C19, PRDM1, PLP1, CRHBP, CACNA1F, LTC4S, HSD17B3, CAPZA3, DKKL1, AGTR1, NLRP7, SRY, MIR22, WIF1, NOS3, KCNE5, LIPE, P2RX7, TF, NF1, MUM1, AVEN,
BRCA1, VAMP7, GCKR, SEMG2, ANXA5, H2AX, ERCC2, PRM2, ADRB1, NANOG, SCN1B, BDNF, TPM3, KDM5D, GSTT1, ADCYAP1R1, MMP2, TIMP1, CALCR, ALAD, COMT, ACE, OXT, PIM1, CDKN1A,
GRIA1, LMNA, TLR9, CARD11, SLX4IP, TLR7, H2BW1, TPM2, CETP, CACNA1S, ALAS2, RBMY1A1, PPARA, NDP, CD247, ABCA1, PKP2, CDY1, ARL2, HLA-DQB1, NFKB1, GGT1, HTR2C, WNT5A, LEP,
MTR, DBH, PROKR2, ENPP1, USP26, DNAH1, CASP6, APP, SNRPN, CD9, HSPA2, GPC3, BEX1, GSK3B, PROM2, ESR2, CYSLTR1, CRISP2, IGF2R, SFRP2, GCG, PGR, IL1A, TLR4, TSPY1,
FMR1, RGN, CP, NPFFR1, OAZ3, NUCB2, GRIA2, FGFR3, RAD51B, EPHX2, ALK, RELA, MSL3, MAPK14, FXYD5, DSE, ADGRV1, KNG1, DDAH2, FLG, AKT1, CRISP3, CDH1, SPO11, TSPYL1,
CHM, EDA2R, APOC3, STAT4, SLC6A8, FSHR, TSC1, CARTPT, MEFV, GFPT1, LEPR, CD38, HMOX1, SLC16A2, NFE2L2, NUP153, SOD1, CYBA, NUDT1, REC8, HSP90AA1, MC4R, NYX, GABRA1, F7,
HLA-E, MMP1, TPH2, AFF2, BEST1, LCAT, SLC12A3, RAF1, PRKAA1, ABCG2, SEMG1, COL4A5, GATA1, SOX11, MICA, TNS3, TRAPPC2, KLK3, CMA1, ALOX15, OPN1LW, DAZ4, OXTR, GSTP1, HLA-DRB1,
ACR, PACRG, SLCO1B1, CACNA1H, ADM, DAZ3, GRIA4, IGFBP1, DNMT3L, DCX, GAD2, LAMA3, IL26, HRAS, SOX9, PAX2, CST3, POMT1, CYBB, CHMP2B, IL6, SPP1, NOTCH1, FGFR2, FLT1,
KLK13, TNFRSF11B, TPP1, DMPK, TGFB1, AMH, TCF7L2, INPPL1, CDKN2A, FABP4, DNMT1, PRLR, DNAI1, KCNJ8, SAA1, PTPN22, NPY, SHANK1, TXNDC5, VEGFA, NTRK2, LCN6, NR5A1, ALPL, CPB2,
PTPRJ, CNR1, SOS1, AKR1B15, PCBP1, RAG1, TAC3, ZAR1, ESR1, CYP1A1, XPA, OGA, SFRP5, BMPR2, OGG1, CMTM3, RS1, PIWIL2, F5, INSL3, BCL2, IL1B, DDX25, GNB3, ATRX,
MTHFR, ZBTB16, REN, FASN, CYP21A2, PTN, TNNI3, DAZL, UGT1A1, IGF1R, INHBA, KL, MECP2, UCN, FSHB, AURKC, ADRB2, DNMT3A, TBC1D20, ELAVL4, ANOS1, MAOB, DLG1, DICER1, CTNNB1,
CREM, LPL, NAT1, CHEK2, LCN2, KNL1, CYP2B6, STAT5B, SHCBP1L, DOT1L, CLOCK, DMD, GPX4, FOXO3, FAM13A, AHSG, CYP1B1, DYSF, CAV3, APLN, CBS, FRMD7, RRP9, TAF1L, FGF8,
CGB3, TNFSF13, BMP4, TSC2, NLRP6, PAEP, CDC25A, PNPLA3, CHRNA7, CCK, BRIP1, SPATA17, SLC6A3, TPH1, BRDT, ALB, ACSL1, CASP8, KLK4, DAZ2, IGL, TP53, CFTR, CDKL5, ADIPOQ,
PLCZ1, ACE2, CHDS3, SLC9A6, SMAD4, MDM2, ACTN3, IL17F, IFNG, AGT, EPHX1, GH1, HTR1A, ADH1B, CYP4F2, TXNDC2, THY1, L1CAM, TSPO, CD209, XIAP, BMP2, CCR6, HBB, CASP4,
F9, F12, DEAF1, MEN1, IMPDH2, MAGEA6, DEFB118, PDP1, KIF2C, NR0B1, KDR, IRS1, OTC, PCDH19, GHRL, GAMT, PRM1, USP9Y, SORT1, OCRL, GDF5, ADH4, CHRM1, PDS5B, PALB2,
CDKN1B, XPC, PDIA3, HPRT1, MBTPS2, IKBKG, CRP, TIMP2, MAOA, CYP7A1, CXCR3, IREB2, MTOR, CYP2D6, HVCN1, ETHE1, STK11, KISS1, SHH, RAB40AL, LHCGR, AR, PHF8, PPARG, AMER1,
TNFSF10, SLC26A8, GRIA3, GHR, TNFSF11, PGAM4, NGF, ARSL, PDCD1, XRCC3, PRF1, YBX2, ADIPQTL3, SOX2, CTLA4, GCLC, FGF9, FKBP6, RBP4, WT1, LDLR, EGFR, SPATA16, GJB1, GRM7,
RUNX1, BIRC5, CHD7, CHRNA4, IL1RN, APC, HCN4, CYP11A1, HTR6, TSSK6, SERPINE1, IQSEC2, TMPRSS2, RET, ABCB1, PARP1, MAPT, DRD2, PAX9, PRKAR1A, GSTA1, PNMT, CYP3A4, IMPDH1, BRAF,
UBE2A, PTGS1, ATP10A, DHH, UTP14C, SLC6A4, GRIN1, GFER, EPO, HLA-B, MED12, ABCG8, CADM1, APOA5, MID1, NPC2, CGA, IDS, FBXW7-AS1, MSRA, PROK2, KAT8, TSSK4, TGFBR1, PAX8,
SLC2A9, ARG2, SYCP3, GDF9, VCAM1, AHRR, PRSS21, ADRA2A, MSH2, XRCC1, CYP11B2, SELL, WFS1, NEUROG2, PUM2, SRD5A2, IFNL3, TBX21, ICAM1, HLA-DQA1, ATP1A4, COL2A1, SPANXC, AGER, SELP,
B2M, SEPTIN12, SOX3, PRM3, PROCR, AGTR2, MAGEA3, PINK1, SFRP4, GABRG2, PON1, ATP8B1, LIPC, RASGRF1, PRMT5, GNRHR, HLA-DRB4, GPT, HSD11B2, PTPN1, MUC1, BMP15, NQO1, CYP17A1, AZF1,
POLG, TOX3, GSTM1, MMP9, SLC19A1, EDNRB, SLC26A3, MIR590, TMEM127, SH2B1, CTSD, ANKK1, HNF1A, NXF2, NMT2, FTSJ1, HNRNPA1, S100B, IGF2, MSMB, TCOF1, JAM3, KRAS, AHR, GPR143,
DRD4, SLC9A3, GAD1, FLNA, FGFR1, PTCHD3, NLGN4Y

Set: male
A biological sex quality inhering in an individual or a population whose sex organs contain only male gametes. (Experimental Factor Ontology, EFO_0001266)
